Trichiasis
Rattus norvegicus, Rat Genome Database disease ontology annotations

A disease of the eye in which the eyelashes abnormally turn inwards toward the eyeball producing constant irritation caused by motion of the lids.

Identifier: DOID:9007647
Synonyms: Trichiases
Parent terms: is a eyelid disease
Child terms with annotated genes: Trachomatous Trichiasis (1)
Evidence codes: ISO sequence orthology

Genes annotated directly (2):
- RT1-CE13 (RT1 class I, locus CE13): ISO PMID:18824733
- RT1-Db1 (RT1 class II, locus Db1): susceptibility, ISO PMID:18824733

Further genes annotated to more specific terms (1):
Col1a1
